GO term: carbamoyl-phosphate synthase (glutamine-hydrolyzing) activity
Species: Macaca mulatta
Database: Gene Ontology annotations
Description: Catalysis of the reaction: hydrogencarbonate + L-glutamine + 2 ATP + H2O = carbamoyl phosphate + L-glutamate + 2 ADP + phosphate + 2 H+.
Identifier: GO:0004088
Synonyms: carbamoyl phosphate synthase (glutamine-hydrolyzing) activity
Parent terms: is a carbon-nitrogen ligase activity, with glutamine as amido-N-donor
Aspect: molecular function
Evidence codes: IBA biological aspect of ancestor; IEA electronic annotation

Genes annotated directly (2):
- CAD (carbamoyl-phosphate synthetase 2, aspartate transcarbamylase, and dihydroorotase): contributes to, IBA | enables, IEA
- CPS1 (carbamoyl-phosphate synthase 1): enables, IEA | contributes to, IBA
